GO term: vascular endothelial growth factor receptor-1 signaling pathway
Species: Canis lupus familiaris
Database: Gene Ontology annotations
Description: The series of molecular signals initiated by a ligand binding to a vascular endothelial growth factor receptor-1 (VEGFR-1) on the surface of a target cell, and ending with the regulation of a downstream cellular process, e.g. transcription.
Identifier: GO:0036323
Synonyms: FLT1 signaling pathway; VEGFR-1 signaling pathway; VEGFR1 signaling pathway
Parent terms: is a vascular endothelial growth factor receptor signaling pathway
Aspect: biological process
Evidence codes: IEA electronic annotation

Genes annotated directly (1):
- FLT1 (fms related receptor tyrosine kinase 1): involved in, IEA
